Gene set: GOBP_MENAQUINONE_METABOLIC_PROCESS
Species: Homo sapiens
Database: MSigDB 2026.2.Hs, GO biological process
Description: menaquinone metabolic process
Exact source: GO:0009233

Members (6):
CYP4F11, CYP4F12, CYP4F2, CYP4F3, CYP4F8, UBIAD1
